Epitheliopathy acute posterior multifocal placoid pigment
Homo sapiens, Enrichr library Rare Diseases AutoRIF ARCHS4 Predictions

Set type: genes associated with a disease
Resource: https://amp.pharm.mssm.edu/geneshot/

Genes (200):
ZDHHC18 PTPN6 RASGRP2 MAPKAPK2 PNPLA6 ARHGEF18 STAT6 DENND3 PARP10 SECTM1 ANAPC2 LILRB3 UNC13D ARHGAP45 DPEP2 WAS CTDSP1 OGFR MYO1F CSF2RB XPO6 DNM2 PILRA IL10RA HLA-A
WDR81 NCKAP1L CYTH4 ABCA7 PIK3R5 KMT2B VSIR HCK LAPTM5 EHD1 PPP1R9B GNAI2 NCF4 FBRS MYO9B ATP2A3 LILRB2 NCF1 RHOG ADGRE2 BCL3 RELT PPP1R12C LGALS9 LYN
TLR8 CLASRP STXBP2 HCLS1 EML3 NCF1B ARRB2 FMNL1 ARHGEF2 MYO15B TNIP1 FCGRT NFAM1 AP5B1 SEPTIN9 SUN2 PBX2 MAP3K11 ELL PPP1R18 KDM6B EHBP1L1 CSK PPP6R1 ADGRE5
DOCK8 SH3BP1 IL6R TGFB1 FGR MYO1G ARHGAP30 WDTC1 CYBA UPF1 SMAP2 HELZ2 RARA TRAPPC14 ZNF710 ALOX5 CYTH1 PARVG RNF166 MED25 ARHGAP9 ITGAX CLCN7 ADAM8 KCNQ1
CORO7 IRF1 NCF2 CRTC2 FAM53B CCDC88B UNC93B1 USF2 MAP3K3 TEP1 CTSS RAPGEF1 RIN3 GMIP TYMP CFP MGAT1 LRP10 FURIN HLA-C OSCAR DGKZ TNFRSF14 APOBR GPSM3
TLN1 KDM2A ZNF865 KLF13 MARK2 SIPA1 MX2 AQP9 STK40 TNFAIP2 CORO1A DCAF15 LRCH4 ANXA11 DOK3 PLCB2 ARHGAP27 NADK REXO1 GRK6 MAN2B1 TRIM25 TMEM127 SLC12A9 TCIRG1
LCP2 PIK3CD SHKBP1 STAT5B EFHD2 THEMIS2 MPEG1 ATG16L2 ARAP1 RPS6KA1 LITAF TLR2 LENG8 DENND4B MCL1 TBC1D2B RXRA STX11 LRRC25 SBNO2 MLLT6 VASP ARHGAP4 TNFRSF1A R3HDM4
NBEAL2 ARHGEF1 ENGASE SPI1 IL17RA CSNK1G2 PTK2B NLRC5 TYK2 AOAH PRKCD SBF1 TMEM259 GRK2 NOD2 AKNA DOCK2 TNFRSF1B HLA-E ACSL1 WIPF1 ELF4 TAP1 ABTB1 GAK
